# protein neddylation

Organism: Aspergillus nidulans FGSC A4
Source: Gene Ontology annotations
Aspect: biological process
Evidence codes: IBA biological aspect of ancestor; IEA electronic annotation; IMP mutant phenotype

Covalent attachment of the ubiquitin-like protein NEDD8 (RUB1) to another protein.

Genes annotated directly (6):
- ANIA_02416 (NEDD8-activating protein UBA3): involved in, IBA; IEA
- ANIA_02441 (protein ulaA): involved in, IBA; IEA
- ANIA_06179 (NEDD8 family protein RUB1): involved in, IBA; IEA | acts upstream of or within, IMP PMID:22329854
- ANIA_10324 (NEDD8-conjugating protein UBC12): involved in, IBA
- csnE (protein csnE): acts upstream of or within, IMP PMID:22329854
- skpA (SCF ubiquitin ligase subunit skpA): involved in, IEA

Identifier: GO:0045116
Synonyms: RUB1-protein conjugation
Parent terms: is a protein modification by small protein conjugation
